# MTOR complex 1

Organism: Homo sapiens
Source: HGNC gene groups

mTORC1, also known as mammalian target of rapamycin complex 1 or mechanistic target of rapamycin complex 1, is a protein complex that functions as a nutrientredox sensor and controls protein synthesis.    This complex embodies the classic functions of mTOR, namely as a nutrient/energy/redox sensor and controller of protein synthesis. The activity of this complex is regulated by rapamycin, insulin, growth factors, phosphatidic acid, certain amino acids and their derivatives (e.g. L -leucine and β-hydroxy β-methylbutyric acid ), mechanical stimuli, and oxidative stress.    The role of mTORC1 is to activate translation of proteins. In order for cells to grow and proliferate by manufacturing more proteins, the cells must ensure that they have the resources available for protein production. Thus, for protein production, and therefore mTORC1 activation, cells must have adequate energy resources, nutrient availability, oxygen abundance, and proper growth factors in order for mRNA translation to begin. References: PMID:22552098, PMID:26937223.

Members (4):
- RPTOR (regulatory associated protein of MTOR complex 1)
- AKT1S1 (AKT1 substrate 1)
- MTOR (mechanistic target of rapamycin kinase)
- MLST8 (MTOR associated protein MLST8)

Identifier: HGNC group 1332
